ERI2
Homo sapiens, miEAA, miRTarBase mature

microRNAs (11):
hsa-miR-186-5p, hsa-miR-194-3p, hsa-miR-203b-3p, hsa-miR-26b-5p, hsa-miR-3646, hsa-miR-4747-5p, hsa-miR-5094, hsa-miR-5196-5p, hsa-miR-5680, hsa-miR-5693, hsa-miR-7-5p
